Organism: Homo sapiens
Source: Harmonizome dataset Pathway Commons Protein-Protein Interactions
Set type: interacting protein
Association: protein-protein associations from low-throughput or high-throughput protein-protein interaction data
Measurement: association by data aggregation

Genes (21):
CALM1 FLNA GNAQ GRIP1 GRIPAP1 GRK1 GRK2 GRK3 GRK4 GRK5 GRK6 GRK7 PICK1 PRKCA SDCBP TUBA1A TUBA1B TUBA3C TUBA4A TUBA8 UBC

Set: GRM7
glutamate receptor, metabotropic 7. L-glutamate is the major excitatory neurotransmitter in the central nervous system, and it activates both ionotropic and metabotropic glutamate receptors. Glutamatergic neurotransmission is involved in most aspects of normal brain function and can be perturbed in many neuropathologic conditions. The metabotropic glutamate receptors are a family of G protein-coupled receptors that have been divided into three groups on the basis of sequence homology, putative signal transduction mechanisms, and pharmacologic properties. Group I includes GRM1 and GRM5, and these receptors have been shown to activate phospholipase C. Group II includes GRM2 and GRM3, while Group III includes GRM4, GRM6, GRM7 and GRM8. Group II and III receptors are linked to the inhibition of the cyclic AMP cascade but differ in their agonist selectivities. Multiple transcript variants encoding different isoforms have been found for this gene. [provided by RefSeq, Jun 2009] (NCBI Entrez Gene Database, 2917)
Link: http://www.ncbi.nlm.nih.gov/gene/2917
